Organism: Homo sapiens
Source: Enrichr library PFOCR Pathways 2023
Set type: genes read from a pathway figure of a published paper
Resource: https://pfocr.wikipathways.org/

Genes (15):
CCL12, CCL2, CCR2, CCR5, CD14, IFNG, IRF3, IRF4, IRF5, KLF4, STAT1, STAT6, TLR2, TLR4, TNF

Gene list: PMC7090203 F3
Study: PMC7090203
